Regulator: PCBD2 (pterin-4 alpha-carbinolamine dehydratase 2)
Species: Homo sapiens
Database: RegNetwork

Targets (2):
MET, PCBD2
